Hyperoxaluria
Homo sapiens, Enrichr library Rare Diseases GeneRIF Gene Lists

Set type: genes associated with a disease
Resource: https://www.ncbi.nlm.nih.gov/gene/about-generif

Genes (23):
HSPA8, SLC26A1, XDH, GRHPR, IL6, PEX5, HOGA1, HSP90AA1, PRKCD, PTGS2, HAO1, CCL2, AGXT, PRODH2, PAX2, SPP1, SLC26A6, HAVCR1, SLC7A9, SLC3A1, OCRL, GLYCTK, RET
